ZNF467
Homo sapiens, miEAA, miRTarBase mature

microRNAs (17):
hsa-miR-3179, hsa-miR-3154, hsa-miR-6783-5p, hsa-miR-1249-5p, hsa-miR-335-5p, hsa-miR-4271, hsa-miR-5000-3p, hsa-miR-4436a, hsa-miR-6780b-5p, hsa-miR-4795-5p, hsa-miR-6797-5p, hsa-miR-7847-3p, hsa-miR-4725-3p, hsa-miR-6752-5p, hsa-miR-6515-5p, hsa-miR-6842-5p, hsa-miR-7110-5p
